Organism: Homo sapiens
Source: MSigDB 2026.2.Hs, GO molecular function

Members (60):
ALK, AXL, CRIM1, CSF1R, DDR1, DDR2, EFEMP1, EFNA3, EFNA4, EFNB3, EGFR, EPHA1, EPHA10, EPHA2, EPHA3, EPHA4, EPHA5, EPHA6, EPHA7, EPHA8, EPHB1, EPHB2, EPHB3, EPHB4, EPHB6,
ERBB2, ERBB4, FGFR1, FGFR2, FGFR3, FGFR4, FGFRL1, FLT1, FLT3, FLT4, IGF1R, INSR, INSRR, KDR, KIT, LTK, MERTK, MET, MST1R, MUSK, NRP1, NRP2, NTRK1, NTRK2, NTRK3,
PDGFRA, PDGFRB, PDGFRL, RET, ROR1, ROR2, ROS1, TEK, TIE1, TYRO3

Gene set: GOMF_TRANSMEMBRANE_RECEPTOR_PROTEIN_TYROSINE_KINASE_ACTIVITY
transmembrane receptor protein tyrosine kinase activity
Exact source: GO:0004714
